Organism: Saccharomyces cerevisiae S288C
Source: Gene Ontology annotations
Aspect: biological process
Evidence codes: IMP mutant phenotype

Genes annotated directly (1):
- SSL2 (TFIIH/NER complex ATPase/helicase subunit SSL2): involved in, IMP PMID:10713451

GO term: RNA polymerase II promoter clearance
A process that mediates the transition from the initiation to the elongation phases of transcription by RNA polymerase II, generally including a conformational change from the initiation conformation to the elongation conformation. Promoter clearance often involves breaking contact with transcription factors involved only in the initiation phase and making contacts with elongation specific factors.
Identifier: GO:0001111
Synonyms: promoter clearance from RNA polymerase II promoter; promoter escape from RNA polymerase II promoter; promoter-paused RNA polymerase II release
Parent terms: is a promoter clearance during DNA-templated transcription; part of transcription by RNA polymerase II
